Organism: Homo sapiens
Source: Enrichr library GWAS Catalog 2025
Set type: genes mapped to variants associated with a trait
Resource: https://www.ebi.ac.uk/gwas

Genes (22):
H1-4, H2BC9, H3C7, H2AC6, H2AC7, H3C4, FTO, H2AC8, H4C8, CCDC171, H3C8, H4C5, H4C4, H4C7, LMTK1, H4C6, BAIAP2, FOXP1, H3C6, H1-3, NEGR1, H2BC5

Gene set: BEEF CONSUMPTION
